PD181672
Homo sapiens, Probes & Drugs

Targets (4):
- ADRA1D (adrenoceptor alpha 1D): biochemical pActivity 5.5
- ADRA1A (adrenoceptor alpha 1A): biochemical pActivity 5.5
- ADRA1B (adrenoceptor alpha 1B): biochemical pActivity 5.5
- CHRM1 (cholinergic receptor muscarinic 1): biochemical pActivity 5.58
